Organism: Caenorhabditis elegans
Source: WormEnrichr library GO Molecular Function AutoRIF Predicted zscore
Set type: genes predicted for the term from their co-expression with genes already linked to it

Genes (200):
acy-3 aex-3 afd-1 ajm-1 alg-1 apa-2 apl-1 ark-1 asd-2 atf-2 atgp-1 B0198.3 B0353.1 bam-2 bicd-1 blmp-1 C06B8.7 C11E4.6 C34F6.10 cbp-1 cdh-1 cdh-3 cdh-5 cdh-9 cfi-1
che-3 chts-1 clc-8 clec-78 col-76 crb-1 csnk-1 daf-19 ddr-1 ddr-2 deb-1 dep-1 dex-1 dgn-1 dip-2 dlg-1 dnbp-1 dyc-1 dys-1 egl-15 egl-19 egl-30 egl-44 emb-9 ephx-1
eps-8 exc-5 exc-7 F07C6.4 F10G8.8 F11D5.1 F14B8.5 F21C10.7 F25F8.1 F26F12.3 F42C5.9 F43B10.1 F46H5.4 fdgt-1 fhod-1 fln-2 fmil-1 frm-2 frm-3 frm-5.1 frm-7 ftt-2 gck-4 gei-8 gid-2
gldi-9 gly-6 gogo-1 gpb-1 grdn-1 hbl-1 hda-4 hif-1 hlb-1 hlh-30 hum-4 hum-6 ikb-1 inx-5 jac-1 jmjd-3.1 jph-1 K09F5.6 ketn-1 kin-2 klc-2 ldb-1 let-2 let-526 let-805
lim-8 lin-14 lin-17 lin-59 lrch-1 madd-2 magi-1 mig-10 mig-38 mig-6 miz-1 mrp-1 myrf-2 nab-1 ncam-1 nhr-3 nlr-1 osg-1 pac-1 par-1 pat-12 pat-2 pat-4 plx-1 plx-2
pry-1 ptp-1 ptp-3 R03H10.2 R04E5.8 rbc-1 rga-9 rgl-1 rho-1 rig-1 rig-3 rpm-1 rrc-1 rsf-1 scd-1 set-19 shn-1 slo-1 sma-9 smp-1 snf-1 sorb-1 spc-1 spv-1 sup-12
sup-37 syd-2 syg-1 syg-2 T14B1.1 T23F2.2 T28D6.4 tag-278 ten-1 tln-1 tmc-2 tmem-24 tns-1 tnt-3 toca-1 toe-4 tol-1 tsp-14 ttbk-7 ttx-1 ttyh-1 tub-2 uig-1 unc-112 unc-16
unc-33 unc-44 unc-53 unc-68 unc-70 unc-73 unc-82 unc-83 vab-10 vab-3 W03G11.4 W05F2.4 W06H8.6 wdfy-3 wdr-62 Y39G10AR.11 Y43F8C.3 Y64G10A.7 Y75B8A.6 zag-1 ZC190.4 zfh-2 zfp-1 ZK287.1 zoo-1

Gene list: myosin binding (GO:0017022)
